CymR-2 iModulon
Bacillus subtilis 168, iModulonDB, dataset modulome

Regulator: CymR
Category: Misc. Metabolism
Overlap with the known regulon: precision 86%, recall 43%
Method: independent component analysis of an RNA expression compendium
Expression variance explained: 0.29%

Member genes:
- yezD (BSU_07190): unknown
- senS (BSU_08810): transcriptional regulator
- ssuB (BSU_08830): aliphatic sulfonate [SW|ABC transporter] (binding protein) [Inorganic ion transport and metabolism]
- ssuA (BSU_08840): aliphatic sulfonate ABC transporter (binding lipoprotein) [Cell wall/membrane/envelope biogenesis]
- ssuC (BSU_08850): aliphatic sulfonate [SW|ABC transporter] (permease) [Inorganic ion transport and metabolism]
- ssuD (BSU_08860): aliphatic sulfonate monooxygenase [Energy production and conversion]
- ygaN (BSU_08870): unknown
- fabHB (BSU_10170): beta-ketoacyl-acyl carrier protein synthase III [Lipid transport and metabolism]
- nadC (BSU_27860): nicotinate-nucleotide diphosphorylase (carboxylating) [Coenzyme transport and metabolism]
- ytnM (BSU_29280): unknown [Function unknown]
- sndA (BSU_29290): sulphur compound N-deacetylase [Amino acid transport and metabolism]
- ribR (BSU_29300): riboflavin kinase with preference for dihydroriboflavin [Coenzyme transport and metabolism]
- cmoJ (BSU_29310): alkyl monooxygenase [Energy production and conversion]
- cmoI (BSU_29320): unknown [Post-translational modification, protein turnover, and chaperones]
- cmoO (BSU_29330): monooxygenase
- tcyN (BSU_29340): cystine [SW|ABC transporter ](ATP-binding protein)
- tcyM (BSU_29350): cystine [SW|ABC transporter] (permease) [Intracellular trafficking and secretion]
- tcyL (BSU_29360): cystine [SW|ABC transporter] (permease) [Inorganic ion transport and metabolism]
- tcyK (BSU_29370): cystine [SW|ABC transporter] (binding protein) [Cell wall/membrane/envelope biogenesis]
- tcyJ (BSU_29380): cystine [SW|ABC transporter] (binding protein) [Amino acid transport and metabolism]
- snaA (BSU_29390): sulphur N-acetylase [Transcription]
